Cell type: Normal follicular cell, Thyroid, Thyroid Cancer
Species: Homo sapiens
Database: CellMarker 2.0
Papers: Characterizing dedifferentiation of thyroid cancer by integrated analysis. Science advances 2021 (PMID 34321197)
Tissue: Thyroid
Condition: Thyroid Cancer

Marker genes (1):
- TPO (thyroid peroxidase): experiment (PMID 34321197)
